Macrophage, Alveolus, Non-small Cell Lung Cancer
Homo sapiens, CellMarker 2.0

Cell Ontology: CL:0000235
Papers: Single-cell analysis of human non-small cell lung cancer lesions refines tumor classification and patient stratification. Cancer cell 2021 (PMID 34767762)
Tissue: Alveolus
Condition: Non-small Cell Lung Cancer

Marker genes (1):
- MME (membrane metalloendopeptidase): reported as CD10; experiment (PMID 34767762)
